GOBP_GLYCEROLIPID_BIOSYNTHETIC_PROCESS
Homo sapiens, MSigDB 2026.2.Hs, GO biological process

glycerolipid biosynthetic process

Exact source: GO:0045017

Members (245):
PIGM, MIR30C1, DGKG, ITPKC, PIGH, PNPLA3, HTR2C, PLEKHA4, DGAT2, DPM1, DGKD, PITPNM1, CLN3, AGMO, LIPI, LPIN3, PLCG2, INPP4A, MTMR14, LPGAT1, STARD7, PTDSS2, AGPAT2, SLC44A2, LCLAT1,
PGAP4, PLA2G4C, PIK3C2G, ARV1, HDHD5, PIGY, MFSD2A, PCYT2, MTM1, PIGK, BMX, PIGX, ETNK1, PIK3CA, CEPT1, SCARB1, ACSL3, CTDNEP1, SYNJ1, BECN1, LPIN1, TTC7B, PITPNM2, MOGAT2, INPP4B,
ABHD5, PIK3C3, ATM, MTMR2, CHAT, CWH43, GK, ETNK2, PIGW, IP6K2, CPNE7, LPCAT2, INPP5D, PLEKHA8, SLC44A4, ACSL1, PLD1, HYCC1, PI4KA, MTMR6, MPPE1, PLEKHA3, PLD2, PDGFA, SLC27A1,
SBF1, PIGO, PIK3CB, PIGB, PIGA, INPP5E, EFR3B, FBXW7, PLCE1, INPP5K, PIGZ, NR1H4, SELENOI, LPCAT4, TPTE2, EFR3A, MTMR12, PIP5KL1, CNEP1R1, NR1H2, PIP5K1B, PIGC, ABHD4, PIP5K1C, LPCAT1,
DGAT2L6, PIGV, CPNE6, PIK3R1, PIGT, PISD, SREBF1, TTC7A, PIGG, DPM2, HYCC2, STARD10, RUFY1, TMEM68, CHKB, FAR1, PTPRQ, GNPAT, DGKB, LIPH, AGPAT4, HTR2B, IP6K1, GPLD1, CAPN2,
PCYT1B, MTMR3, SIRT1, DGKI, THRSP, APOA2, MIR29B1, PIP5K1A, PIK3CD, PCTP, PIK3C2A, INPPL1, PLEKHA1, CPNE1, PI4K2A, LPIN2, SMG1, MOGAT3, PIPSL, SLC44A3, GPAT4, PCYT1A, GPAA1, PIP4K2A, PGAP3,
SLC44A5, MIR548P, MBOAT7, AGPAT5, ALOX15, AGPAT1, PGAP2, PI4K2B, DGKQ, DGKA, PLA2G4A, PIK3C2B, PIGN, PIKFYVE, IMPA1, AVIL, ABHD8, DGKZ, ABHD3, IP6K3, C3, LDLR, PTDSS1, DGKE, RAB38,
PGS1, NR1H3, PLSCR1, HTR2A, PIK3CG, MTMR1, INPP5F, PIGQ, CRLS1, PTPMT1, MTMR7, PIGP, CHPT1, AGPAT3, SYNJ2, DGAT1, VAC14, PLCH2, PIK3R3, GPAM, PIGL, MOGAT1, PDGFB, CPNE3, PIK3R4,
CDS2, IMPA2, MTMR4, CDS1, PITPNM3, DGKH, PITPNC1, SACM1L, LCAT, TMEM150A, UVRAG, CHKA, ACP6, SLC30A5, ATG14, PIP4K2C, ITPKA, TAMM41, APOA1, PLA2G15, PI4KB, FIG4, PIP4K2B, PIGS, GPAT3,
SIK1, PIGU, AWAT2, MTMR9, CDIPT, PEMT, GPAT2, PI4KAP2, SLC44A1, TMX1, PNPLA2, PTEN, PLIN5, PIGF, KAT5, LPCAT3, OCRL, ITPKB, DGKK, INPP5J
